sulindac
Homo sapiens, DSigDB

Evidence: approved drug, PubChem bioassay activity

Targets (12):
- CYP2D6 (cytochrome P450 family 2 subfamily D member 6 (gene/pseudogene))
- TDP1 (tyrosyl-DNA phosphodiesterase 1): Potency 11.8856 uM
- PTGS1 (prostaglandin-endoperoxide synthase 1)
- PTGS2 (prostaglandin-endoperoxide synthase 2)
- CYP1A2 (cytochrome P450 family 1 subfamily A member 2)
- CYP2C19 (cytochrome P450 family 2 subfamily C member 19)
- CYP3A4 (cytochrome P450 family 3 subfamily A member 4)
- CYP2C9 (cytochrome P450 family 2 subfamily C member 9): Potency 12.5893 uM
- AKR1B1 (aldo-keto reductase family 1 member B): IC50 0.374 uM
- AHR (aryl hydrocarbon receptor): Potency 13.3332 uM; AhR Potency (uM) 16.5803 uM; AhR Potency (uM) 17.7801 uM; Potency 24.3365 uM
- RXRA (retinoid X receptor alpha)
- NFE2L2 (NFE2 like bZIP transcription factor 2): Ratio Potency (uM) 29.4844 uM
